Organism: Homo sapiens
Source: Enrichr library Reactome Pathways 2024
Set type: genes taking part in a curated pathway
Resource: https://reactome.org/download-data

Genes (9):
- TP53 (tumor protein p53)
- PIP4P1 (phosphatidylinositol-4,5-bisphosphate 4-phosphatase 1)
- ING2 (inhibitor of growth family member 2)
- PIP4K2A (phosphatidylinositol-5-phosphate 4-kinase type 2 alpha)
- PIP4K2C (phosphatidylinositol-5-phosphate 4-kinase type 2 gamma)
- MAP2K6 (mitogen-activated protein kinase kinase 6)
- EP300 (EP300 lysine acetyltransferase)
- PIN1 (peptidylprolyl cis/trans isomerase, NIMA-interacting 1)
- PIP4K2B (phosphatidylinositol-5-phosphate 4-kinase type 2 beta)

Gene set: PI5P Regulates TP53 Acetylation
